# Immunoglobulin A Deficiency 2

Organism: Rattus norvegicus
Source: Rat Genome Database disease ontology annotations
Evidence codes: ISO sequence orthology

Genes annotated directly (1):
- Tnfrsf13b (TNF receptor superfamily member 13B): ISO from CTD; ISO from OMIM; ISO from ClinVar PMID:12679481; 1 more

Identifier: DOID:9001895
Synonyms: IGAD2; Iga, selective deficiency of, taci-related; Immunoglobulin a, selective deficiency of, taci-related
Parent terms: is a immunoglobulin alpha deficiency
